# dihydrolipoyllysine-residue succinyltransferase activity

Organism: Pseudomonas aeruginosa PAO1
Source: Gene Ontology annotations
Aspect: molecular function
Evidence codes: IBA biological aspect of ancestor; IEA electronic annotation; ISS sequence or structural similarity

Catalysis of the reaction: N(6)-[(R)-dihydrolipoyl]-L-lysyl-[2-oxoglutarate dehydrogenase complex component E2] + succinyl-CoA = N(6)-[(R)-S(8)-succinyldihydrolipoyl]-L-lysyl-[2-oxoglutarate dehydrogenase complex component E2] + CoA.

Genes annotated directly (1):
- sucB (2-oxoglutarate dehydrogenase complex dihydrolipoyllysine-residue succinyltransferase): enables, IEA; ISS; IBA

Identifier: GO:0004149
Synonyms: dihydrolipoamide S-succinyltransferase activity
Parent terms: is a S-succinyltransferase activity; is a catalytic activity, acting on a protein
